# Apln

Organism: Mus musculus
Source: miEAA, miRTarBase mature

microRNAs (2):
- mmu-miR-15a-5p
- mmu-miR-125b-5p
